Organism: Homo sapiens
Source: Probes & Drugs

Targets (5):
- LMNA (lamin A/C): biochemical pActivity 8.05
- SLC2A3 (solute carrier family 2 member 3): cellular pActivity 5.52
- SLC2A1 (solute carrier family 2 member 1): cellular pActivity 5.82
- SLC2A2 (solute carrier family 2 member 2): cellular pActivity 5.0
- MAPT (microtubule associated protein tau): biochemical pActivity 5.7

Compound: PD228401
